G protein-coupled serotonin receptor activity
Homo sapiens, Gene Ontology annotations

Combining with the biogenic amine serotonin and transmitting the signal across the membrane by activating an associated G-protein. Serotonin (5-hydroxytryptamine) is a neurotransmitter and hormone found in vertebrates and invertebrates.

Identifier: GO:0004993
Synonyms: 5-HT receptor; 5-hydroxytryptamine receptor; G protein coupled serotonin receptor activity; G-protein coupled serotonin receptor activity
Parent terms: is a G protein-coupled amine receptor activity
Child terms with annotated genes: Gi/o-coupled serotonin receptor activity (6); Gq/11-coupled serotonin receptor activity (3)
Aspect: molecular function
Evidence codes: IBA biological aspect of ancestor; IDA direct assay; IEA electronic annotation; IMP mutant phenotype; ISS sequence or structural similarity; TAS traceable author statement

Genes annotated directly (13):
- HTR4 (5-hydroxytryptamine receptor 4): enables, IDA PMID:10821780; IDA PMID:16102731; IDA PMID:35714614; IDA PMID:9603189; 5 more
- HTR1F (5-hydroxytryptamine receptor 1F): enables, IMP PMID:21422162; IDA PMID:8380639; TAS PMID:8380639; IEA; 1 more
- HTR6 (5-hydroxytryptamine receptor 6): enables, IDA PMID:35714614; IDA PMID:36989299; IDA PMID:37327704; IEA; 1 more
- HTR5A (5-hydroxytryptamine receptor 5A): enables, IDA PMID:7988681; TAS PMID:7988681; IEA; IBA
- HTR7 (5-hydroxytryptamine receptor 7): enables, IDA PMID:35714614; IDA PMID:8226867; IEA; IBA
- HTR2B (5-hydroxytryptamine receptor 2B): enables, IDA PMID:12970106; IMP PMID:15625277; IDA PMID:15862800; IDA PMID:7582481; 3 more
- HTR2C (5-hydroxytryptamine receptor 2C): enables, IDA PMID:12970106; IDA PMID:7582481; IEA; IBA
- HTR1E (5-hydroxytryptamine receptor 1E): enables, IDA PMID:1608964; TAS PMID:1608964; IMP PMID:21422162; IEA; 1 more
- HTR1B (5-hydroxytryptamine receptor 1B): enables, IDA PMID:1315531; IEA; IBA
- HTR1A (5-hydroxytryptamine receptor 1A): enables, IMP PMID:22957663; IDA PMID:8393041; TAS PMID:9736659; IEA; 1 more
- HTR1D (5-hydroxytryptamine receptor 1D): enables, TAS PMID:1565658; IMP PMID:1652050; IEA; IBA
- DRD4 (dopamine receptor D4): enables, IBA
- HTR2A (5-hydroxytryptamine receptor 2A): enables, IDA PMID:15862800; IDA PMID:7582481; TAS PMID:9109547; IEA; 1 more
